Organism: Homo sapiens
Source: Enrichr library HuBMAP ASCTplusB augmented 2022
Set type: marker genes of a cell type
Resource: https://hubmapconsortium.github.io/ccf-asct-reporter/

Genes (102):
- KIT (KIT proto-oncogene, receptor tyrosine kinase)
- RP11-270B14.1
- RP11-270C12.3
- RP11-270F18.2
- RP11-270L13.1
- RP11-270M14.1
- RP11-271C24.3
- RP11-271K11.1
- RP11-271K11.5
- RP11-271K11.6
- RP11-272G22.1
- RP11-272G22.2
- RP11-272G22.3
- RP11-272J7.6
- RP11-272L13.2
- RP11-272L13.4
- RP11-272M24.2
- RP11-272P10.3
- RP11-273P3.1
- RP11-274B18.3
- RP11-274B21.1
- RP11-274B21.12
- RP11-274B21.13
- RP11-274B21.2
- RP11-274B21.3
- RP11-274B21.4
- RP11-274B21.5
- RP11-274E6.1
- RP11-274E7.1
- RP11-274E7.2
- RP11-274J15.2
- RP11-281B1.2
- RP11-281H11.2
- RP11-281J9.1
- RP11-281O15.2
- RP11-281O15.5
- RP11-281O15.7
- RP11-281P11.1
- RP11-282M16.1
- RP11-282M24.1
- RP11-283C24.2
- RP11-284B18.3
- RP11-284H12.1
- RP11-284L19.1
- RP11-285A15.1
- RP11-285M22.2
- RP11-286B5.1
- RP11-286H14.1
- RP11-286H14.2
- RP11-286H14.4
- RP11-286N22.8
- RP11-287D1.3
- RP11-287F9.1
- RP11-287J9.1
- RP11-288C17.1
- RP11-288C17.3
- RP11-288D15.1
- RP11-288E14.2
- RP11-288G3.3
- RP11-288G3.4
- RP11-288H12.3
- RP11-288K12.1
- RP11-289A15.1
- RP11-289E15.1
- RP11-289I10.2
- RP11-289I10.3
- RP11-289K10.1
- RP11-28B23.1
- RP11-28O3.1
- RP11-28P17.3
- RP11-290D2.5
- RP11-290H9.2
- RP11-290I21.2
- RP11-290L1.4
- RP11-290L1.6
- RP11-290L1.7
- RP11-290L7.3
- RP11-290L7.5
- RP11-290O12.1
- RP11-290P14.2
- RP11-291C6.1
- RP11-291H24.1
- RP11-291L19.1
- RP11-291L22.9
- RP11-291O7.1
- RP11-292B8.2
- RP11-292I17.1
- RP11-292K15.1
- RP11-292K15.2
- RP11-293A21.2
- RP11-293B20.2
- RP11-293B7.1
- RP11-293D9.2
- RP11-293F5.8
- RP11-293G6__B.8
- RP11-293I14.2
- RP11-293K19.1
- RP11-294C11.1
- RP11-294C11.10
- RP11-294C11.11
- RP11-294C11.3
- SLC16A1 (solute carrier family 16 member 1)

Set: Mast cell - Large Intestine
